TG(24:1(15Z)/22:4(7Z,10Z,13Z,16Z)/20:4(8Z,11Z,14Z,17Z))
Homo sapiens, Harmonizome dataset HMDB Metabolites of Enzymes

Link: http://www.hmdb.ca/metabolites/HMDB52264
Set type: metabolite
Association: protein-metabolite associations by manual literature curation
Measurement: association by literature curation

Genes (34):
APOA1 APOA4 APOA5 APOB APOC3 APOE CD36 CEL CES1 CETP CPT1A CPT1B CPT2 DGAT1 DGAT2 LIPA LIPC LIPE LIPF LIPG LPL MGLL MOGAT1 MOGAT2 MOGAT3
MTTP P4HB PLB1 PNLIP PNLIPRP1 PNLIPRP2 PNPLA3 PNPLA4 SLC27A1
